# 5-formyltetrahydrofolate cyclo-ligase activity

Organism: Drosophila melanogaster
Source: Gene Ontology annotations
Aspect: molecular function
Evidence codes: IBA biological aspect of ancestor; IEA electronic annotation; ISS sequence or structural similarity

Catalysis of the reaction: 5-formyltetrahydrofolate + ATP = 5,10-methenyltetrahydrofolate + ADP + H+ + phosphate.

Genes annotated directly (1):
- Mthfs (Methenyltetrahydrofolate synthetase): enables, IEA; ISS; IBA

Identifier: GO:0030272
Parent terms: is a cyclo-ligase activity
